# Memory T cell, Liver

Organism: Mus musculus
Source: CellMarker 2.0
Tissue: Liver
Condition: normal

Marker genes (5):
- Ccr7 (C-C motif chemokine receptor 7): experiment (PMID 34242700)
- Il7r (interleukin 7 receptor): experiment (PMID 34242700)
- Lef2: experiment (PMID 34242700)
- Sell (selectin, lymphocyte): experiment (PMID 34242700)
- Tcf7 (transcription factor 7, T cell specific): experiment (PMID 34242700)

Cell Ontology: CL:0000813
Papers: T cells and monocyte-derived myeloid cells mediate immunotherapy-related hepatitis in a mouse model. Journal of hepatology 2021 (PMID 34242700)
